Organism: Homo sapiens
Source: Enrichr library lncHUB lncRNA Co-Expression
Set type: genes whose expression correlates most with the named gene across public RNA-seq samples
Resource: https://amp.pharm.mssm.edu/lnchub/

Genes (100):
RPL8, NACA, EIF3E, RPL27A, RACK1, RPL6, UXT, EIF3G, PHB2, NPM1, RPL14, RPL31, C11orf98, RPL18, RPL12, RPS18, TIMM9, RPS27, RPL41, RPL22, RPL28, RPL11, RPS19, RPS6, NOA1,
RPL13, NACA2, RPL34, RPS12, NOP53, RPS8, VMA12, RPS29, RPS15A, RPS9, RPL3, UBA52, IMPDH2, RSL1D1, RPL4, COMMD6, BTF3, RPL23, RPL24, RPL7, RPS10-NUDT3, RPL17-C18orf32, RPS13, COMMD1, EIF3D,
RPL35, SDF2, RPL32, RPS14, HNRNPA1L2, PTRHD1, RPS5, RPL38, EEF1G, RPL35A, RPS3A, RPL37A, RPL36, RPL13A, DPH5, RPS27A, NLE1, RPL37, RPS25, IGBP1, RPL18A, RPL26, RPLP1, RPL17, RPS3,
RPL10A, ZNF581, EEF1B2, CHCHD3, EIF3F, ATG10, ERAL1, RPL30, RPSA, LRRC75A, RPL29, NBEAL1, ZNF90, RPS17, RPL23A, RPL5, RPS10, RPL7A, RPL10, RPS24, RPL27, RPS11, ATP5MC2, RPS4X, RPS23

Gene set: LINC02067
